box C/D methylation guide snoRNP complex
Aspergillus nidulans FGSC A4, Gene Ontology annotations

A ribonucleoprotein complex containing a box C/D type RNA that is capable of ribose-2'-O-methylation of target RNAs. Box C/D type RNAs are widespread in eukaryotes and in Archaea, suggesting that an RNA-based guide mechanism for directing specific RNA 2'-O-ribose methylations was present in the common ancestor of Archaea and Eukarya.

Identifier: GO:0031428
Synonyms: box C/D snoRNP ribose 2'-O methylase complex
Parent terms: is a box C/D RNP complex
Aspect: cellular component
Evidence codes: IBA biological aspect of ancestor; IEA electronic annotation

Genes annotated directly (6):
- ANIA_03038 (rRNA 2'-O-methyltransferase fibrillarin-like protein): part of, IBA
- ANIA_04456 (ribosomal RNA-processing protein RRP9): part of, IEA
- ANIA_01319 (uncharacterized protein): part of, IBA; IEA
- nop58 (RNA-processing protein NOP58): part of, IBA; IEA
- ANIA_00745 (rRNA 2'-O-methyltransferase fibrillarin family protein): part of, IBA
- sik1 (snoRNP complex protein NOP56): part of, IBA; IEA
